Set: decreased circulating parathyroid hormone level
Species: Mus musculus (genes given as human orthologs)
Database: Harmonizome dataset MPO Gene-Phenotype Associations
Description: reduction in the blood concentration of the hormone that regulates and maintains intracellular calcium levels in the body (Mammalian Phenotype Ontology, MP_0002905)
Link: http://www.informatics.jax.org/searches/Phat.cgi?id=MP:0002905
Set type: phenotype
Association: gene-phenotype associations from phenotyping studies of knockout mice
Measurement: association by various assays depending on phenotype

Genes (10):
- CASR (calcium sensing receptor)
- CLEC2D (C-type lectin domain family 2 member D)
- CRH (corticotropin releasing hormone)
- FGF23 (fibroblast growth factor 23)
- GALNT3 (polypeptide N-acetylgalactosaminyltransferase 3)
- GCM2 (GCM transcription factor 2)
- GNAS (GNAS complex locus)
- JAK1 (Janus kinase 1)
- PTH1R (parathyroid hormone 1 receptor)
- SLC34A1 (solute carrier family 34 member 1)
